Organism: Homo sapiens
Source: Harmonizome dataset NURSA Protein Complexes
Set type: protein complex
Association: protein-protein complex associations by identification of protein in complex recovered using IP-MS
Measurement: protein complex by immuno-precipitation followed by mass spectrometry

Genes (370):
ACACA, ACTB, ACTC1, ACTG1, ACTG2, ACTL6A, AHCTF1, AHNAK, AHSA1, ALDOA, ALYREF, ANLN, ANXA2, AP3S1, API5, ARF1, ARHGEF2, ASF1B, ATP5F1B, ATR, BAG4, BAG6, CAND1, CBX3, CCAR2,
CCT2, CCT4, CCT5, CCT6A, CCT7, CCT8, CDC5L, CFAP46, CHD8, CHERP, CKAP5, CLASP1, CLASP2, CLTC, CNN2, CNOT1, CNOT2, CNOT3, CNOT7, COPZ1, CSE1L, CSNK2A2, CTNND1, DCAF11, DCD,
DDB1, DDIT4, DDX17, DDX19A, DDX21, DDX24, DDX39A, DDX46, DDX5, DDX50, DDX52, DEK, DHX15, DHX9, DIAPH1, DIDO1, DIS3, DMAP1, DNM2, DOCK11, DSP, DYNC1H1, DYNLL1, DYNLL2, EBNA1BP2,
EEF1A1, EEF1A2, EEF1G, EIF2S1, EIF3F, EIF4A1, EIF4A2, EIF4A3, EIF4G1, ELAVL1, ELOB, ELOC, EPB41L2, ETF1, EXOSC10, EXOSC2, EXOSC6, FANCI, FASN, FLNA, GAPDH, GAPVD1, GATAD2A, GATAD2B, GCN1,
GLYR1, GTF2I, GTF2IRD1, GTF3C1, GTF3C2, GTF3C4, GTF3C5, GTPBP1, GTSE1, GYG1, GYS1, H1-3, H2AC8, H2BC10, H4C1, H4C16, HCFC1, HDAC1, HDLBP, HEATR5A, HELLS, HIRA, HLA-A, HLTF, HNRNPA1,
HNRNPA2B1, HNRNPAB, HNRNPF, HNRNPH2, HNRNPK, HNRNPLL, HNRNPM, HNRNPR, HNRNPU, HRNR, HSP90AA1, HSP90AB1, HSPA1B, HSPA1L, HSPA2, HSPA5, HSPA6, HSPA8, HSPB1, IDH1, IGFBP3, ILF2, INTS3, IQGAP1, JUP,
KDM1A, KDM2A, KDM5B, KHDRBS1, KIF11, KIF23, KIF2C, KIF5B, KIFC1, KPNB1, LARS1, LASP1, LDHA, LDHB, LMNA, LOC100130283, LRRC15, MAD1L1, MAGED2, MAP2K2, MARS1, MATR3, MBD3, MCCC1, MCCC2,
MDC1, MDN1, MKI67, MLH1, MNAT1, MOB1A, MSH6, MTA2, MYH9, MYL6, NAT10, NCAPD3, NCOR1, NDRG1, NELFB, NELFCD, NHP2, NIBAN2, NPM1, NT5C3A, NTPCR, NUMA1, NUP153, NUP93, PARP1,
PBRM1, PCBP1, PCBP2, PCBP3, PCCA, PCCB, PCMT1, PCMTD1, PCNA, PDS5A, PDXDC1, PGK1, PHGDH, PKD1, PKM, PKP1, PKP3, PNO1, POLD1, POLDIP3, POLR1C, PPP1CB, PPP1R10, PRDM5, PRDX1,
PRDX6, PRKDC, PRPF40A, PRPF8, PTBP1, PUF60, PUM1, RACGAP1, RAD17, RAD50, RANBP2, RANGAP1, RAVER1, RBM15, RBM25, RBM28, RBM39, RBMXL1, RCN1, RCOR1, RFC1, RFC2, RFC3, RFC4, RFC5,
RFX3, RFX5, RIF1, RNF214, RPA1, RPA2, RPL11, RPL13, RPL18, RPL21, RPL24, RPL28, RPL31, RPL4, RPL6, RPL7, RPL7A, RPL8, RPLP0, RPLP2, RPRD2, RPS12, RPS13, RPS16, RPS18,
RPS2, RPS27A, RPS28, RPS3, RPS6, RPS8, RRM2, RUVBL1, RUVBL2, SCAF8, SCRIB, SEC16A, SEPTIN2, SEPTIN6, SEPTIN7, SEPTIN9, SF3B3, SFPQ, SGF29, SH3GLB1, SKP1, SLTM, SMARCA4, SMARCA5, SMARCC1,
SMARCC2, SMC1A, SMC2, SMC3, SMC4, SNRNP200, SNRPA, SNRPD2, SNRPD3, SNRPE, SPEN, SPTBN1, SRP14, SUPT20H, SUPT3H, SUPT6H, SYMPK, TADA1, TADA3, TAF10, TAF6L, TAF9, TARDBP, TBC1D10C, TBL3,
TCOF1, TCP1, TKT, TLK1, TLK2, TLN1, TMPO, TNPO2, TOP1, TOP2A, TOP2B, TPR, TRIM21, TRIM27, TRIM28, TRIP13, TRRAP, TSPYL1, TSPYL2, TTF2, TUBA1B, TUBA1C, TUBA3E, TUBB, TUBB2A,
TUBB4B, TUBB6, U2AF1, U2AF2, UBA52, UBN1, UBN2, USO1, USP4, VIM, WDR82, WIZ, WRNIP1, WTAP, XRCC6, YWHAB, YWHAE, YWHAG, ZC3HAV1, ZNF687

Gene set: BL2512 (TLK2)
